Organism: Rattus norvegicus
Source: Gene Ontology annotations
Aspect: biological process
Evidence codes: ISO sequence orthology

Genes annotated directly (2):
- Arrb2 (arrestin, beta 2): involved in, ISO
- Enpp1 (ectonucleotide pyrophosphatase/phosphodiesterase 1): involved in, ISO

Genes annotated directly: acts upstream of or within, ISO (47):
Glrb Drd1 Pcdh15 Drd2 Rnf170 Idua Mapt Glra1 Npc1 Ctns Epha4 Ndufs4 Klhl1 Scn8a Uchl3 Fkrp Cacna1a Uchl1 Ulk4 Atg7 Cln8 Kcnma1 Pmp22 Chat Chd7
Cacnb4 Oxr1 Trh Zic1 Htra2 Scn1a Hexa Gbx1 Dmrt3 Kcnj10 Fxn Dab1 Abhd12 Hipk2 Agtpbp1 Abl2 Efnb3 Cacna1c Sptbn4 Cntn2 Cend1 Zmpste24

GO term: adult walking behavior
The behavior of an adult relating to the progression of that organism along the ground by the process of lifting and setting down each leg.
Identifier: GO:0007628
Synonyms: adult walking behaviour
Parent terms: is a adult locomotory behavior; is a walking behavior
